GOBP_HOMEOSTATIC_PROCESS
Homo sapiens, MSigDB 2026.2.Hs, GO biological process

homeostatic process

Exact source: GO:0042592

Members (1527):
P2RX4, CLTRN, MECR, HBM, F2R, B2M, POC1B, UBASH3B, FH, MC4R, IRF4, TRPC7, IL2RG, TNFRSF11A, APOE, MICU1, GPR39, HPS6, SLC4A8, SLC12A2, HNRNPU, SLC30A2, LPCAT3, STK11, IL15,
NPPA, PRDX1, CETP, UCP1, ATP1B3, SLAMF8, HBA2, SOAT1, NOD2, OSBP, ABCA1, LCAT, PLA2G10, IL18R1, DMPK, SLC2A2, PTH2R, TPT1, AGTR1, PIK3R2, CACNA1A, HBG2, RP1L1, CLCN3, HOXA5,
MCU, GPR82, SPPL2C, MIR222, ATP6V0E1, PNPLA5, MT1B, ATP6V1D, JAK3, SPI1, BBS1, FOXA3, ABCC6, PTK2B, TSPO, TGM2, MED1, PAOX, MAP2K6, SELENOT, MYC, YBX2, ANXA6, IP6K1, RTN4,
HCRT, ASPSCR1, PTGS2, SLC39A4, LRRC19, MTHFD1, LACC1, SLC9A9, FXYD3, CALHM5, HIF3A, PRDX6, PNLIPRP3, SLC34A3, CYP39A1, CCL15, PRDX2, ATP13A4, MLXIP, PPRC1, TPP2, NT5E, CLSTN3, ANKH, PECAM1,
WHRN, SLC12A6, SLC4A2, WNT5A, CNR1, SOAT2, SLC16A1, SLC25A5, SCNN1B, ACSL1, HPX, CARD9, SLC12A7, CNOT3, ATP2A3, STX4, ARF1, CCL1, AMPD2, ACVR2A, DCSTAMP, MUC6, OVOL2, P2RX1, INHBA,
VEGFA, IL1B, DRAM2, RAC2, SLC9A5, BAK1, SRF, ALDOA, RFX6, ATP1B1, GFRAL, SLC25A44, HBE1, BMP6, TMEM97, ZC3H8, PACS2, EDNRA, SCO1, PCTP, PLA2G12B, ACHE, FADD, BBS4, CLNS1A,
FGGY, MTNR1B, HSP90AA1, USF1, SPRR2A, TXNRD3, KLF1, PNPLA4, CYB561A3, ERN1, STRAP, AMPD3, LIMA1, SLC30A8, UBAP2L, HAAO, CCL14, FSHR, SCTR, ABCB6, CRHR2, PRNP, RNASEK, PIH1D1, NELL2,
BNIP3, NADK, MC3R, FABP5, NPHP3, ADAM17, ABHD5, ZBTB20, C1QTNF3, CAPN3, GPER1, SLC15A4, TMEM87A, SMAD5, APOC3, CRY1, ATP6V1B1, PSMB4, ITPR3, CISD1, PWWP2B, LCN2, SLC25A38, PRDX4, MIR486-1,
SLC2A4, ATP6V1F, PTPN2, SLC9B1, VMA22, BBS2, IRX3, C19orf12, RYR3, MT1G, SLC17A6, HBD, CKB, S100A14, SLC11A1, RUFY4, TJP2, BSCL2, TMPRSS3, RPE65, AGT, IL18, TRPC5, MIR33B, IDE,
AFG3L2, ADORA1, EPHX2, PSMA2, MT3, UBE2C, OXT, CPT2, ZNHIT1, HSPA1A, ATP2C1, ADRB2, NFKBIZ, MUC13, PLCL2, TFF2, KDM1A, PLAC8, TENT4B, LRP5, BLOC1S6, CP, FTHL17, CYP27B1, ERFE,
LARGE1, SLC9A4, RAB7A, CSF1R, MYH7B, ENHO, CLN3, RIPK3, RAB18, CCL11, ABHD6, SLC39A6, CYP4F12, FATE1, IGF1R, LGALS9, ATP6V0B, PLA2G2A, HLA-DRB1, TLR9, CYB561D2, FBN2, FTMT, ANXA1, LAMA4,
MYB, BBS12, PRMT1, MIR320E, MFAP2, MIR221, TNF, SCARB1, CALB2, EHD1, STK39, SLC25A4, PRKAR2B, CXADR, GCK, MT1X, SOD1, ADCYAP1, SV2B, CLN8, PRKAB2, IL6, HTR2C, LIN28A, FOXO1,
SLC4A11, AVPR2, SNAPIN, NPC1, SUCNR1, BAP1, NUCKS1, TSC22D4, HBB, CARTPT, GLUL, LRRC8D, PSEN1, OTC, TFF1, INAVA, OCA2, CCL7, HEPHL1, IL17A, CCDC66, TRAF3IP2, RRAGA, SEPHS1, BOLA2,
WNK2, PPARG, MIR27B, FOXO3, GCM2, ASPH, SLC26A3, MIF, OMA1, TXN, SLC4A3, TMEM44, SLC8A1, TMCO1, APOA1, MIR34A, RPS14, FAM20A, PDZD8, GNAS, PKP3, ABCD1, MKKS, PIWIL4, OPRK1,
NEMP1, ADCY4, WNK4, PBLD, MIR379, CPS1, EPHA5, HMOX1, SLC7A11, LTA, MT2A, MUC4, TM6SF2, CLDN3, IREB2, G6PC2, MCOLN1, PNLIPRP1, CORIN, TMC8, ATP2A2, GPHRA, ATP4A, CNNM2, PFKM,
LYAR, GJA1, ALPL, ABCG8, MIR320D2, MT1F, DRD3, CALCB, RPS17, DYRK3, HNF4A, WNT7B, PDE8B, TSHR, JAK2, FREM1, NF1, MIMS1, SLC17A8, ADIPOR1, TSC22D3, ID1, TWIST1, GATA1, PDK2,
FRRS1, CLCN6, ATP12A, CRACD, TMEM9, TESC, FXYD1, FOXK2, SLC10A7, CYP7A1, ADCY1, UNC13B, PNLIPRP2, SLC45A2, APBB2, SESN3, MTTP, HK1, NPPB, PDK4, ESRRB, TRPV6, ATP2A1, NEGR1, CACNA1D,
ATP1A1, PSMA3, MCUB, HIPK2, EGLN1, RHD, PSMB10, OSBPL9, CUBN, RMDN3, MIR148A, MT1E, ABCB4, TJP3, ASCL3, FBN3, OSBPL10, AKT1, CAV2, CASQ2, PPT1, CX3CR1, DOCK11, RACGAP1, XPR1,
MIR146A, RHCG, PRKAR1B, HBA1, FGF23, CIAO3, SLC1A2, NOVA2, CNGB1, CUL1, MINAR2, ABCA5, USH1C, TXNRD2, RPH3AL, PINK1, PGAM5, KCNJ13, ZBTB7A, VCL, BOLA3, NRDC, MCUR1, GCKR, ABCG4,
ZFPM1, CYP4F2, TYRO3, MIR182, NKX6-1, DOCK10, CNNM3, CASR, COMP, TRIM6, APOA2, SLC4A10, CD74, LDAH, FTL, G6PD, SIRT6, SLC39A8, STIM1, RILP, COMMD1, ANG, GHRHR, HSF1, ATP2C2,
CES1, MIR128-1, MAP1A, GPX1, SLC9A3, ATP6V0D1, RAB30, ESAM, RBP4, SMARCA4, BRD1, TRAF6, HYAL2, SMDT1, PROM1, EGR1, TRIM58, FGF21, MIR320D1, MAK, POLD1, GPRC6A, BTK, ADIPOQ, SLC22A17,
FGFR4, SLC34A2, SPP1, F11R, MT1HL1, PRKAB1, GCLM, SLC30A9, PMAIP1, TRPC4, HAS2, SLC24A1, SMAD4, PYGL, BPIFA1, WNT10B, COX11, ALDH1A1, FBN1, GATM, KAT5, ACSM3, PER2, TCF7L2, ANK3,
GCLC, APPL2, CHD6, CLN5, LDB1, TMEM163, ABCB10, LRRC8A, ACVR2B, HCLS1, MFN2, MAP2K1, CA2, MFSD2A, MFHAS1, HERPUD1, GRB10, TMPRSS6, MIR320C2, PPP3CB, CCDC47, HMGB1, CSRP3, KCTD7, TRPM8,
TPP1, PLEKHM1, TPCN2, IL4R, OAS1, HRC, YWHAE, CACNB4, AQP4, ID2, STIM2, NMU, MED13, FLVCR1, ZNF16, CPT1A, AQP3, FOXA2, UCN3, NR1H2, MAFB, SIRT1, STING1, PIM3, WDR7,
ADCY3, NAPSA, MIR16-1, XBP1, CACNA2D1, JAM2, CLCC1, ANKRD9, ORMDL3, PNLIP, FXYD6, PCSK5, APOC1, ORMDL2, TNFSF11, KCTD17, SLC1A1, SLC26A4, PSMB1, SLC9A1, SFRP4, CSK, IL4, STC2, MAIP1,
TAOK1, SLC40A1, HMGB2, SERPINA3, FBXL5, AMBRA1, TRIM32, KCNH2, CDHR1, NUBP1, ATP6V0A2, ACP5, CHERP, SLC4A7, CD24, HCAR2, ARNT, SELENON, SLC30A10, OR4C12, PSMA5, PSMA4, LSR, ENPP3, SRC,
ATP5IF1, RRP8, JAGN1, PSMB8, ATF2, SLC2A10, NPY, PNPLA3, PRKDC, STAT1, EFNA5, ATP1A2, P4HTM, VAPB, CASP3, AQP12A, HCRTR2, DBH, CIDEA, RPS19, TBXAS1, SCARA5, OXSR1, ATP1B2, GNB3,
EDNRB, GPR15LG, SLC22A12, GPR3, NXNL2, GLRX5, SQSTM1, TFRC, NOTCH1, SPATA7, SLC9A8, TMEM174, GRAMD1B, IRS2, SLC4A1, CCL2, CCN4, ATP13A1, ATP6V1G1, EPAS1, LETM1, ATP6V0C, TRPV4, RYR2, SLC12A5,
WDR37, ANKRD54, RB1, ADCY7, GAPT, HADH, RASAL2, VAPA, CX3CL1, PLPP6, THADA, TMEM63A, TSPOAP1, OSBPL2, LETMD1, ADCY8, CLRN1, SCO2, PSMB2, ADCK1, CAMLG, DLK1, LAMTOR1, ABCB8, HDAC9,
TNFSF13, ATP6V0D2, CCDC51, CD40, GPBAR1, HEPH, APC, USF2, FFAR2, MIMS2, FXYD4, CNNM1, PAX6, BAG3, CNNM4, EBF2, DISP3, NAPEPLD, ACADL, NR5A2, MT1H, SELENOS, ATP2B3, COX19, DCTN1,
ACO1, FXN, OR5V1, IL10RA, TRPM4, HNF1A, ACADVL, UMOD, KIT, ARRB1, HSPB1, PERP, TMEM203, FZD9, ARMS2, ATP6V1C1, ADCY2, CMKLR2, ABCA3, CCR2, SLC37A4, ATP6V1B2, CCDC198, NLRP6, RHOT2,
MIP, MIR208A, RAB20, EDN2, ATP6AP2, CCR1, ANGPTL3, SEPTIN4, HBZ, ALAS2, SLC35G1, MICU2, SGIP1, EDN1, CDIN1, PDX1, HKDC1, DEF8, ACVR1B, CACNB2, FXYD7, ZBED6, MIR132, GJB6, KLF13,
SKP1, NEUROD1, TLCD4, PRKAR2A, INSIG1, CD36, MIR590, P2RY1, PCK1, SLC25A27, TLCD3B, PTGES, LTB, INSR, TCIRG1, SGCZ, ADCY5, DMXL1, SLC39A7, BAIAP3, ITGB3, MIRLET7G, FOXN1, HSDL2, LIPG,
HDAC3, PLA2G6, DHRS7C, SLC1A4, MPL, GPR183, PHOX2B, CRY2, DMXL2, MT4, PTH1R, FOXC2, HK3, NOS2, TRPA1, CRTC2, NPTN, GSR, EHMT1, ATP13A3, ATP2B1, ABCB7, FLCN, CDH5, TTC39B,
FABP3, LEP, ADISSP, TUNAR, CLDN12, RNF135, CDK5RAP3, ABCA2, PSMB3, WFS1, MUC17, COL3A1, VPS13B, PCDH15, PPP2R1A, ACSM1, TMEM178A, PRKN, ABCG1, DRD4, ATP6AP1, ILDR1, MLXIPL, SRI, ANGPTL4,
USH2A, PNPLA2, FXYD5, NR1I2, PLN, ELANE, RHEB, PML, ANK2, TXNDC2, RBX1, LYN, MYLIP, ERO1A, NR4A3, JPH2, LGALS2, SLC11A2, GHRL, PRLR, OXTR, CYBRD1, ALK, CLMB, ISCU,
GADD45G, PSMA7, HBG1, CHMP4B, CCDC22, FBXW7, ST6GALNAC1, RAB28, NCOA4, MT1DP, CXCR4, DECR1, FTH1P19, CALCA, PCSK9, HTR2B, TM9SF4, TXN2, UBE2S, APOA4, FITM2, SLC4A9, ATP6V1G3, PLCL1, MIR204,
GRM5, PRDX5, G6PC1, RGN, RAP1GDS1, CHP2, KCNE3, SELENOK, XIAP, MSTN, METRNL, HTR2A, ZBTB7B, ATF4, ERP44, RHOT1, TJP1, CAV3, KCNB1, MIR33A, CLDN1, KCNK16, ETS1, LCA5, FAS,
PPARGC1B, CCL5, ALMS1, PEMT, RDH12, PNPLA1, TRPC1, SCRIB, ATP6V1A, NR1D1, SORL1, PRICKLE1, PSMA1, LAMP2, ADRB3, SIGLEC15, SLC9C1, FUNDC2, SMAD1, SLC39A14, UCP2, ZNF516, CDH23, NDFIP1, GLCCI1,
MBL2, LAMC1, ABCG5, ANGPT1, CREG1, SLC39A13, OGT, OCIAD2, CTSH, DGAT2, GRID2IP, PLEK2, GPR137B, RPS24, CCL13, RAB11FIP5, TFF3, BARD1, MTCH2, SLC66A1, CEBPA, CDK6, KISS1R, OXCT1, TESMIN,
EGLN2, INS, ADAMTS5, PRKAA1, NPTX1, VSIG1, CMKLR1, SLC24A4, CFTR, SURF4, RAB11FIP2, RPTOR, LAMA2, RAB3D, SLC30A5, NPC2, HTR4, NPPC, DLL1, BMP2, RHCE, CDK16, CUTC, ATP2B2, TULP1,
SLC39A5, ARRDC3, NR1H3, SLC9C2, ACOX1, CYP11B2, TRPM2, RCOR1, SYK, FSHB, TRPC3, RYR1, LRRC8E, C2CD2L, NOS3, ATP2B4, TMEM216, PASK, STC1, LDLRAP1, BBS10, PIK3CD, DNAJB2, INHA, MPIG6B,
SMAD3, LEPR, TRPM5, RBP1, CLDN16, OBP2A, FTH1, HBQ1, ELOVL3, KMT2E, CAV1, UBE2K, MTLN, TF, GCGR, DYNLL1, ITPR1, NR1D2, AQP2, ADGRF5, SLC8A2, SAR1B, LARGE2, SLC8A3, ACVR1,
SLC8B1, PACS1, ACSM2A, SLC28A2, ATP6V0A1, ESRRG, SLC39A9, TFR2, AVPR1A, OSBPL11, SOD2, RBPJ, SH3GL2, MUC2, ATOX1, ATP1A4, MRGPRE, ABCB11, SLC9A7, INPP5D, KCNJ2, GPIHBP1, CMA1, ATP1A3, ACOT11,
CYP7B1, GPR137, TMEM64, MIR302A, ENPP1, PPARD, IL31RA, PSMB11, CLN6, LNPEP, SIVA1, SLC39A12, SCT, TREM2, ATP6V1H, FREM3, FLT3, CIB2, CCDC127, ARAP1, UCP3, TGFB1, NPR1, KISS1, USH1G,
ABHD8, WNK1, SLC41A1, BMP8A, WWTR1, SLC38A3, SLC39A10, TLE3, UBA5, ORMDL1, SLC12A4, TSPO2, IQCB1, ZNF675, TMEM94, TLR4, ACACB, GCNT2, THRA, TMTC2, KLHL3, SOX9, HAMP, HEATR3, XKR8,
GATA4, GRIN1, HIF1A, RACK1, FCAR, GDF2, AIM2, HECTD4, TMEM119, OCLN, DIO2, MC5R, DMD, BCL10, SLC26A6, FASLG, PTPRN, CCL3, PRKACA, KCNH1, KSR2, VMA21, MIR210, PRKACB, SYNPO,
ADAM8, MIR320C1, FABP4, PRRC1, MALL, CYBA, MTM1, FOXP3, SLC25A23, PCK2, CA12, TRA2B, BMAL1, RPS6, VPS54, UNC80, SLC34A1, CRB2, ENPP7, DDIT3, PDGFC, MAPK8, RHAG, ADCY9, SLC9B2,
MIR320B1, APOC2, ALDH7A1, GSTP1, LPIN1, PSEN2, BDH2, APOC4, MICU3, ITGB1, STAT5B, ACOT13, AQP1, APOB, HFE, LAMP1, RAC1, DUSP29, HVCN1, MIR185, NEO1, AQP12B, SUV39H1, SMARCB1, CIB3,
CNBP, DOCK7, SLC9A6, ATP5F1B, NFE2L2, SCNN1D, TMEM63B, QKI, MUSTN1, GLRX3, DYNC1H1, PRKAR1A, MT1M, KLF7, CNTN2, MBD5, HSPA1B, AVP, DDX3X, GUCA2B, SCX, ADGRV1, SELENOW, FIS1, ANO6,
MIR337, CHP1, HSCB, PPP2CA, TRPM7, STAT6, ADCY6, ABAT, TXNRD1, RCN3, KDM6B, CEBPB, DMTN, SLC22A5, BOLA1, ZFP36, PDE4B, KDM3A, SCD, NPR3, KCNA5, EIF4G1, MIR320A, TLCD3A, NQO1,
ADNP, AQP6, UBE3A, S100B, BOK, CTRC, CCN3, IFNB1, TRPV5, PICALM, MT1A, STAT3, FTO, RAB11B, SLC30A7, MYO5B, RP1, PTPRN2, PPARGC1A, STOML2, RHEX, SOX4, TRPC6, SMAD9, ISG15,
ABHD4, NOVA1, STXBP4, OR10J5, NFE2L1, GAS6, NAGS, NGFR, MIR103A1, NXNL1, SLC25A40, HSPA9, FOXK1, CD34, LPL, GDF15, SLC9A2, CYB561, CACNG4, IRS1, PRKCA, EPO, HCRTR1, LTBR, FOXC1,
PNPLA8, SLC2A1, ADCY10, YAP1, GPR142, TUBA1A, PTGER3, IL7, MRAP2, APP, PARK7, DEDD2, TMEM165, SPX, RAB39A, DRD2, LACRT, BAD, GPR55, APOM, CYP11B1, GCG, ACTG1, ELOVL6, SLC25A46,
NCKAP1L, PSMA6, CHRNA1, KCNMA1, P2RY2, MEF2C, CEBPG, PRDX3, BRSK2, ACTB, TMC6, AKR1C1, CYB5R4, LIPC, HK2, SCNN1A, BGLAP, MIR144, GPLD1, SMIM1, DNAJC28, ATP7B, PSMB9, GPHRB, PRKACG,
KRIT1, ZNF423, CHMP2B, S1PR1, MIR30C1, LGR4, KAT7, DGAT1, PIK3CB, GNAQ, FRAS1, PKHD1, BOLA2B, INPP5K, SIT1, CDH3, F2, FURIN, CALB1, CLDN5, ENDOG, SLC24A3, DRD5, LDLR, MIR15A,
NR1H4, HOXC10, CALR, SCN7A, NTSR1, NOS1, FFAR4, CYP4A11, GPRC5B, CCL8, FITM1, OSBPL1A, CHRNA7, SLC46A1, IKZF1, IL7R, USP45, MCL1, MCHR1, RALY, P2RX7, RHBG, ADRA2A, TNFSF13B, ATP13A2,
TMEM175, TRPV2, TNNI3, ATP6V0A4, CGA, SYBU, CD38, TFE3, G0S2, PIK3R1, SERPINF1, ABCC8, TNFAIP3, APOA5, TNFRSF13B, SLC12A1, UFL1, MINPP1, MAPK14, PM20D1, ALOX5, MLX, NPC1L1, AGER, SCNN1G,
TRDN, BCL2, SH2B3, SLC6A2, NCF1, SLN, FREM2, ACIN1, BAX, SLC24A2, VMA12, TSKU, GIT1, SLC1A5, IL13, TGFBR3, ACTN3, CCL19, ATP6V1G2, KCNQ1, ADIPOR2, TLCD1, PRKAA2, SLC17A7, TAL1,
DUSP18, RORA, HJV, JAM3, MIR19B1, RAB38, GLS, ROGDI, PIK3CG, TNFSF14, GRN, SLC4A5, PAX2, BACE2, GLRX2, COL1A1, SFXN5, UNC93A, AQP11, ATP7A, EDN3, AHSP, TLCD2, ATP13A5, ZNF236,
ABCA12, ATP6V0E2, ZFP36L1, SLC4A4, PTH, SHANK3, SLC30A1, BCAT2, MIR320B2, OCIAD1, SFTPD, KCNA1, IFNG, ADRB1, SLC24A5, OSBPL8, ANGPTL8, CXCL12, SLC66A1LP, BSG, PRDM16, SLC29A1, CCL23, CAMK2D, CAMP,
ATP4B, WNK3
